# MP_ABNORMAL_RETINA_GANGLION_LAYER_MORPHOLOGY

Organism: Mus musculus
Source: MSigDB 2026.2.Mm, Mammalian Phenotype Ontology

any structural anomaly of the innermost nuclear layer of the retina, which contains neurons that project axons through the optic nerve to the brain

Members (95):
- Adrb2 (adrenergic receptor, beta 2)
- Aifm1 (apoptosis-inducing factor, mitochondrion-associated 1)
- Alcam (activated leukocyte cell adhesion molecule)
- Amigo2 (adhesion molecule with Ig like domain 2)
- Asic3 (acid-sensing ion channel 3)
- Aspa (aspartoacylase)
- Atoh7 (atonal bHLH transcription factor 7)
- Barhl2 (BarH like homeobox 2)
- Bcar3 (breast cancer anti-estrogen resistance 3)
- Bcl2 (B cell leukemia/lymphoma 2)
- Bmp4 (bone morphogenetic protein 4)
- Bmpr1b (bone morphogenetic protein receptor, type 1B)
- Cacna1f (calcium channel, voltage-dependent, alpha 1F subunit)
- Ccnd1 (cyclin D1)
- Cdkn2a (cyclin dependent kinase inhibitor 2A)
- Cerkl (ceramide kinase-like)
- Cln3 (CLN3 lysosomal/endosomal transmembrane protein, battenin)
- Col4a1 (collagen, type IV, alpha 1)
- Dscam (DS cell adhesion molecule)
- Dscaml1 (DS cell adhesion molecule like 1)
- E2f1 (E2F transcription factor 1)
- Elp1 (elongator complex protein 1)
- Fasl (Fas ligand)
- Fat3 (FAT atypical cadherin 3)
- Fkrp (fukutin related protein)
- Foxn4 (forkhead box N4)
- Fst (follistatin)
- Gas1 (growth arrest specific 1)
- Gdf11 (growth differentiation factor 11)
- Gjd2 (gap junction protein, delta 2)
- Grn (granulin)
- Gucy1a1 (guanylate cyclase 1, soluble, alpha 1)
- Hcar1 (hydrocarboxylic acid receptor 1)
- Hr (Hr, lysine demethylase and nuclear receptor corepressor)
- Hs2st1 (heparan sulfate 2-O-sulfotransferase 1)
- Hs6st1 (heparan sulfate 6-O-sulfotransferase 1)
- Igfbp3 (insulin-like growth factor binding protein 3)
- Ins2 (insulin II)
- L1cam (L1 cell adhesion molecule)
- Lama1 (laminin, alpha 1)
- Large1 (LARGE xylosyl- and glucuronyltransferase 1)
- Lgr4 (leucine-rich repeat-containing G protein-coupled receptor 4)
- Lrp5 (low density lipoprotein receptor-related protein 5)
- Mettl23 (methyltransferase like 23)
- mt-Nd6 (NADH dehydrogenase 6, mitochondrial)
- Mtnr1a (melatonin receptor 1A)
- Ncam1 (neural cell adhesion molecule 1)
- Ndp (Norrie disease (pseudoglioma) (human))
- Neurod1 (neurogenic differentiation 1)
- Ngfr (nerve growth factor receptor (TNFR superfamily, member 16))
- Nr1h2 (nuclear receptor subfamily 1, group H, member 2)
- Nr2e1 (nuclear receptor subfamily 2, group E, member 1)
- Ntrk2 (neurotrophic tyrosine kinase, receptor, type 2)
- Ntrk3 (neurotrophic tyrosine kinase, receptor, type 3)
- Opa1 (OPA1, mitochondrial dynamin like GTPase)
- Opa3 (optic atrophy 3)
- Opn4 (opsin 4 (melanopsin))
- Optn (optineurin)
- Otx2 (orthodenticle homeobox 2)
- Panx1 (pannexin 1)
- Pax2 (paired box 2)
- Pax6 (paired box 6)
- Pdcd1 (programmed cell death 1)
- Pde6b (phosphodiesterase 6B, cGMP, rod receptor, beta polypeptide)
- Pdgfrb (platelet derived growth factor receptor, beta polypeptide)
- Plxna4 (plexin A4)
- Pomgnt1 (protein O-linked mannose beta 1,2-N-acetylglucosaminyltransferase)
- Pou4f2 (POU domain, class 4, transcription factor 2)
- Ppt1 (palmitoyl-protein thioesterase 1)
- Prickle3 (prickle planar cell polarity protein 3)
- Prss56 (serine protease 56)
- Ptf1a (pancreas specific transcription factor, 1a)
- Ptpn13 (protein tyrosine phosphatase, non-receptor type 13)
- Ptprf (protein tyrosine phosphatase receptor type F)
- Pxdn (peroxidasin)
- Rbp4 (retinol binding protein 4, plasma)
- Rorb (RAR-related orphan receptor beta)
- Rpl24 (ribosomal protein L24)
- Scrib (scribbled planar cell polarity)
- Sema6a (sema domain, transmembrane domain (TM), and cytoplasmic domain, (semaphorin) 6A)
- Serpinf1 (serine (or cysteine) peptidase inhibitor, clade F, member 1)
- Sh3pxd2b (SH3 and PX domains 2B)
- Six6 (sine oculis-related homeobox 6)
- Slc1a1 (solute carrier family 1 (neuronal/epithelial high affinity glutamate transporter, system Xag), member 1)
- Slc1a3 (solute carrier family 1 (glial high affinity glutamate transporter), member 3)
- Slc25a46 (solute carrier family 25, member 46)
- Smoc1 (SPARC related modular calcium binding 1)
- Sod1 (superoxide dismutase 1, soluble)
- Sort1 (sortilin 1)
- Tenm2 (teneurin transmembrane protein 2)
- Tfap2a (transcription factor AP-2, alpha)
- Trim2 (tripartite motif-containing 2)
- Tyr (tyrosinase)
- Vax2 (ventral anterior homeobox 2)
- Vsx2 (visual system homeobox 2)

Exact source: MP:0005241
